Organism: Homo sapiens
Source: Enrichr library Rummagene kinases
Set type: gene sets mined from supplementary tables of open-access papers
Resource: https://rummagene.com/

Genes (14):
SLC25A19, STARD3, PNMT, GRB2, MRPS7, MIEN1, ERBB2, MIF4GD, TCAP, SP2, GGA3, PPP1R1B, PGAP3, GRB7

Gene set: PMC9476651-Table 2.xlsx-HER2 17q-Genes ERBB2
Study: PMC9476651
